Gene set: H3K27ac liver mm9 (part 2 of 2)
Species: Mus musculus
Database: Enrichr library ENCODE Histone Modifications 2015
Set type: genes marked by a histone modification in a cell type, from ChIP-seq
Resource: http://genome.ucsc.edu/ENCODE/downloads.html

Genes, continued:
Cul7, Ptpmt1, Lrrc57, Pus3, Naaa, Gpatch2, Ptpra, Phtf1os, Nars2, Arsa, Fip1l1, Nudt13, Med4, Pdha1, Tnrc6a, Cfb, Usp1, Adra2b, Smim30, Ajuba, Csnk1g1, Mir3073a, Zfp810, Csnk2a2, Ppil2,
Mtfr2, Cpt1b, Mir210, Fign, Socs4, Hps3, Tbc1d31, Cxxc5, Fbxl4, Cyp51, Qng1, Apoa4, Mcts1, Ugt1a5, Wdr12, C920006O11Rik, Pon3, Fmr1os, Rbm8a, P2rx1, BC021614, Mitf, Hsd3b7, Acy3, Dlg1,
Ssr2, Pak2, Cep70, Fam241a, Cd55, Mirlet7i, Actr6, Stx5a, Mtln, B3glct, Rhoj, Exosc2, 4930565N06Rik, Gaa, Nup205, Ncoa5, Zmym4, Rsrc2, Elp6, Crat, Crisp2, Eloc, Polr2j, H2ac21, Coa7,
Slc4a1ap, Popdc2, Cyp2c23, Naxe, Dcp2, Eftud2, Slc25a4, Asgr1, Cul3, Washc5, Nup85, Neurl2, Gprc5c, Sptssa, Mettl4, Pyroxd2, Clec2d, Phf7, Snapc2, Lrrc63, BC017643, Zfp850, Pcmtd2, BC048644, Zfp954,
Ing4, Ergic2, Camk1, Marchf7, Endod1, Tpd52l2, Ccpg1, Vps28, Sipa1l1, Abcc5, Adat1, Trim25, Pdzrn3, Atad1, Ccar1, Ca3, Katna1, Ppp2r3c, Snx16, Crim1, Sucnr1, Zfp267, Abcb10, Ska2, Ube2d3,
Fcnb, Abhd17b, Itsn2, Atp5pd, 2610035D17Rik, Rras2, Ifrd1, Kat2b, Odf2l, Pomt2, Aldh6a1, Gxylt1, Slc38a9, Tpr, 1110038B12Rik, Sfxn5, Exosc3, Mdm4, Ints9, Smim11, 2010109A12Rik, Pon2, Aldh9a1, Max, Oxsm,
Parp2, 1810055G02Rik, Ubxn8, Gigyf2, Hps5, Mir5122, Ip6k1, Tmem177, Rchy1, Psma2, Pigyl, Smarcad1, Lrch3, Derl1, Nr5a2, Gnb2, Cyp20a1, Ccnt1, Arhgdib, Iftap, Stab2, Jrk, Cyp2c50, Ttc19, L3mbtl2,
Iws1, Ino80c, BC030867, Ncbp1, 1700102P08Rik, Mcm3ap, Cfap119, Nusap1, Mtr, Clhc1, Zfp873, Adcy10, Dnajb14, Cst3, Apol7a, Ccdc90b, Pacsin2, Zwilch, Golim4, Stpg2, Ankfy1, Cyp2j9, Qtrt1, Ccp110, Zfp60,
Mtfp1, Prr12, Fmnl1, Tmem18, Nudt18, Rpl14, Ppp1r12b, Caprin1, Cpsf2, Axin1, Bdp1, Cnpy4, B4galt7, Slx4ip, Uaca, Hmgxb3, Arpc4, Ctcf, Mrpl9, Epb42, C530005A16Rik, Slc37a1, Rbm12b1, Pcdhgc3, Arfgap3,
Fibp, Uros, Gtf2h2, Hmgb3, Zfp383, Prob1, Tlcd4, Pomk, Tomm40, Plekhm1, Slc33a1, Mir5133, Crls1, Krcc1, Foxred1, Caskin2, Rsad2, Pakap, Spry4, Pdcl3, Tead4, Copb1, Tom1l2, Dedd, Actr1b,
Lss, Pstk, 4933408J17Rik, A230028O05Rik, Nemp2, Smdt1, Pspc1, Plek2, Gba2, Chst15, Zyg11a, Mrpl11, Zfp410, Tgfbrap1, Snx27, Fntb, Kidins220, Pi4kb, Wdr83, Chd2, Hif1an, Hint1, Rfxap, Ap1m1, H3c1,
Sgms1, Mrpl12, Taf5l, Ythdc2, Cped1, Nmt2, Ugt1a9, Alg14, Spag4, Nubp1, Mcrs1, Atp5mj, Eed, Zfp760, Jade2, Zc3h8, Flicr, Psg16, Snrnp70, Dapk1, 6430562O15Rik, Rad9a, Zbtb14, Ercc4, Sdf4,
Zfp229, Rexo4, Ccl24, Oasl1, Ccdc167, Mrtfb, Mmp15, Bcl10, Ehmt2, Pawr, C8a, Rad18, Osbpl9, Nop10, Fzd1, Mup3, Cd37, Qrich1, Ndufb7, AI464131, Rpl34, Gkap1, Blcap, Nutf2-ps1, Trmt11,
B930025P03Rik, Coq7, Dhodh, Mast2, Nfkbiz, Zfp688, Nol9, H2bc15, Zfhx3, Vps37c, Rgl2, Zfp507, Sox12, Ahsa1, Tmem234, Ctsd, G530011O06Rik, Gusb, Fcgr2b, Cda, Mrpl35, Rps8, Rabif, Frg1, Tc2n,
Altre, Spint2, Epb41l4aos, Cenpk, Riok1, Ubap2, Med11, Unkl, Aco1, Mmp19, Las1l, Zyx, Ammecr1l, Gba1, Mri1, Ssbp2, Tbcb, Spsb2, Soat2, Acat2, Btbd8, Timm44, A330041J22Rik, Sec13, Tpgs1, Kpna6,
Sdhaf4, Mrs2, Vtn, Antxr2, Gdpgp1, Snip1, Trim28, 8030443G20Rik, Mrps25, Tmem242, Mospd2, Apol8, Sec31b, Ogdh, Mcmbp, Ube2u, Usp21, Phf14, Sdha, Fhl4, Cbll1, Pmf1, Il22ra1, Zfp35, Mad2l1,
Rps17, 1110059E24Rik, Zfp712, Psma7, Zfp273, Cyp2c70, Miga1, Sec11a, Itgb1, 4930522O17Rik, Gm5113, Selenoi, Ppp1r3f, Polr3f, Cep72, 4930509E16Rik, Pdss1, Snord104, Dpm2, Fn3k, Zfp184, Nr3c2, Exoc2, Borcs8, Dmac1,
Ogfod3, Sppl3, Pus10, Chchd3, Gm14403, Jmy, Abcc3, Gm6787, Ccdc88a, Ppp2r1a, Rrp1b, Ces2h, Galc, Zfp292, Slc41a2, Abt1, Uckl1, Bloc1s3, Cyp2d22, Msmo1, Cbx1, Snx12, Akr1c20, Zfx, Abcc2,
Nenf, Tefm, Tmem9b, Spin1, Tkfc, Mir199a-2, Ppp6c, Prpf38b, Mir5131, Hnrnpd, Timm22, Snrpa1, Abcd3, Emc3, Nbas, Becn1, 5730405O15Rik, Ccdc141, Ints1, Pdrg1, Ccdc61, Zfp568, BC056474, Zbtb22, Frat2,
Smu1, Dhdh, Sigmar1, Dnajc28, Tsn, H2ac12, Scfd1, Prpf40a, Ctbs, Peli2, Snrpg, Atf7ip, Thap4, Cldn34c1, Bbx, Smim7, Tmed4, Bloc1s5, Tle4, Npb, Col6a3, Gripap1, Siah2, Shoc2, Colec11,
Psmd10, Sumo2, Zfp605, E2f7, Zcchc14, Trip4, Tbc1d20, Cwc27, Tex30, 2700046A07Rik, Gm14634, Atp7a, Raver1, Klhl20, Nup93, Pip5k1a, Ndufs2, Rpusd3, Zfp317, Ttc1, Grwd1, Sspn, Prox1, Stt3b, Trim10,
Bcas3os1, H2ac8, Csf3r, G630025P09Rik, Mtx3, BC005561, Enpep, Kbtbd6, Adgrl1, Amz2, 1500015A07Rik, A730017L22Rik, Colec12, Papola, Ereg, Zfp689, Txndc17, Ndufa11, Dpagt1, Slc5a6, Kit, Paip1, Pbx1, Farsb, BC003331,
Snx2, Cep85, Taf13, Zfp457, Nmnat1, Snu13, Sh3pxd2a, Tcerg1, Snhg12, Ptpn21, Mob1a, Rab18, Arhgef15, Slc16a6, Usp53, Hsd3b1, Cdc23, Garem1, Prr13, Tmem120a, Zfp414, Nrm, Ndufb3, Cfap96, P2ry2,
Gsr, Capns1, Srsf11, Lyl1, Prdm16, Slc16a12, Tspan14, Pfdn1, Uxt, Abhd11, Snapc5, Mir30a, Gm13580, Hexd, Dhfr, G6pdx, Ugt3a2, Rufy1, Arid4b, Frmd8, Parp10, Ankrd27, Pxmp4, Atxn10, Denr,
4933439C10Rik, Shbg, Brpf3, Cenpo, Eaf2, Ddx1, Sox13, Adat2, Mapkapk5, Lrp4, Thap7, Hsd17b2, Slu7, Carf, Sugp2, Xpo1, Pim3, Trim24, Serpina3f, Cript, Atp13a1, Fbxl6, Cdca4, Zfp945, Slc25a3,
Nr2c2ap, Commd6, Rsph3b, Mpv17l, Pold4, Qrsl1, Rsl24d1, Zfp446, Kpnb1, Plaa, AW209491, Mtap, Prelp, Gstcd, Ccdc138, Osgepl1, Rab42, Aldh5a1, Tshz2, Sema6d, Zfp958, Stxbp5, Lig3, Igf2, 2310030G06Rik,
Enox2, AI467606, Prr14, Susd1, Engase, RAB1, Phf13, Poc1a, Zfp784, Ap5b1, Dpy19l3, Nmrk1, Ndufb5, Rassf8, Lsm12, Itm2b, AF251705, 2610507I01Rik, Tubd1, Snap29, Ess2, Sh3glb2, Muc6, Dgkq, Alox5ap,
Gm4532, Zbtb49, Rnf13, A730008H23Rik, 1110059G10Rik, Acaa2, Tbrg4, Myg1, Thoc6, Aars2, Kif24, Skap2, Sart3, Gla, Uqcrfs1, Prpsap2, Cebpzos, 2310009B15Rik, Slc6a12, Hivep1, Mgat5, Nup107, Serpina3n, Pigo, Mpv17,
Rtraf, Aarsd1, Itfg1, Rbm12, Wdr48, Syncrip, Ggnbp2, Fbxo4, AW011738, Ammecr1, Afg3l2, Pdik1l, Cdh2, Bid, Tfb1m, Cops6, Trpc2, Rbm26, Rad52, Crk, Sh3bgrl2, Atg101, Rev1, Lrrc20, Wdfy3,
Lsm14b, Ppp1ca, Churc1, Srxn1, Tgoln1, Slc22a23, Fas, Fasn, Dusp4, Mir193b, Slc23a3, Mapk8, Cmpk2, Zfp52, 5830432E09Rik, Gnpat, Irak4, Avl9, Zfp948, Cxxc1, Klc1, Mkks, Senp7, D930048N14Rik, Ccdc28a, Fyn,
Trdmt1, Fra10ac1, Nom1, Clasp1, Coil, Casp1, Rpain, Sf3a1, Sf3b6, C1rl, Sos1, Fam72a, Prpsap1, Endog, Atp6v1h, Marchf8, Magohb, Syk, Zfp53, Nat8f1, Pgap3, Ralgapb, Uqcc1, Spcs2, Tomm6,
Gm19619, Clcn7, Napg, Masp1, Mir125b-1, Psma5, Cst7, Mtor, Ubiad1, Mrrf, Nkiras2, Fxn, Arhgap27os3, Edc4, Retsat, Npat, Gid8, Cipc, Itfg2, Pts, Sh2b1, Mir101b, Ppie, Gga3, Tab3,
Ube2l3, 9130008F23Rik, Hspa4l, Proz, Khdrbs1, Bsdc1, Rps23, Actr5, Coq9, BC021891, Imp3, B930059L03Rik, Gm20604, Trp53inp2, Tmem170b, Pnrc2, Slc14a1, Pigbos1, 2500004C02Rik, 1110036E04Rik, Fkbpl, Slc25a14, Bco2, Mapk1ip1l, Smg9,
Thsd1, Golga4, Idh3a, Tssc4, Pif1, Slc71a2, Selplg, Helz, Inafm1, Cdan1, Rnasel, Noazfp, 4930539J05Rik, Fbxo8, Oxa1l, Rtcb, Nat2, Tmem50b, Tom1l1, Sdhc, Sptlc2, Atf6, D17H6S53E, Alpk1, Castor2,
St7, Mfn2, Rer1, Dmac2, Srpk2, Bub3, Fnbp1l, Prorsd1, Fbxl12os, Lrr1, Ndufb11, Unc50, Zfp13, Taf8, Pcsk4, Hdhd5, Txndc12, Ube3c, Kif12, Akap17b, Srgap2, 2610008E11Rik, Smim8, Tbce, Usp5,
Eif5a, Zfp719, Nsmce3, B130034C11Rik, Glmn, Ccdc51, Esco1, Slc25a17, Wdr41, Mospd3, Uba2, Uba1, Anapc16, Gins1, Smim3, Tmod3, Orc1, Trappc2, Primpol, Slc7a11, Cenps, Smc4, Mknk1, Gm4952, Ccdc166, Serpinb8,
Pcgf1, Dpp8, Hpf1, Ccdc125, Myh9, Drg2, Rc3h2, Stkld1, Cox6a1, Rbm19, Vps51, AW549877, Vps52, Ces2c, Zbtb17, Pgrmc1, Ankrd9, Ralgapa2, Kbtbd12, Fam227a, Gfod2, Rbm3os, Snord85, Stk4, Steep1,
1700056E22Rik, Fanci, Zfp790, Melk, Bod1l, Dctn4, Mydgf, 2900060B14Rik, Tmem116, Bltp1, Mto1, Mfap3, Ssh2, Rad54l2, Gata4, Cnpy3, Hsd17b10, Nol8, C2cd5, Zfp677, Taok1, Usp7, Zcchc2, Sanbr, B230219D22Rik,
Gstm6, Zdhhc6, Rab31, Spata17, 5730522E02Rik, Tmtc2, Sfswap, Hdac8, BC031361, Zc3hc1, F5, Cdkal1, Snora78, Sirt6, Cs, Hycc2, Vcf2, Zfp563, Acyp2, 6230400D17Rik, Xrcc2, Rad51, Lars1, Wrap73, Taf4b, Glul,
Tmem185b, Mocs3, Idh1, Pramel12, Cenpp, 9230102K24Rik, Ybey, Il2rg, Dpp7, Zfp322a, Trim56, Tex2, Sass6, Nckap1, Fan1, Swsap1, Snhg26, Eif3c, Eeig1, Zmpste24, Clcn6, Pfdn5, Rbck1, Ahcyl1, Atrx,
Arhgap25, Polr3b, Dhx33, Prmt2ip, Lmtk2, Mff, Zc3h15, Rab23, Cideb, Tmem143, Copg1, Irs1, Thnsl2, Ppp1r37, Dgcr8, Nufip1, Dpm1, Tstd2, Med1, Tsacc, Ggnbp1, Zfp473, Dhx16, Plvap, 4930452A19Rik,
Naga, Ahdc1, Pisd, Rps23rg1, Slc6a20a, Mier1, Msantd1, Btg1, Gstm2, Mir293, Mapre2, Filip1, Taf9, Trappc13, Mlkl, Dcaf1, 4931440J10Rik, Smkr1-ps, Oga, Rab3ip, Cimip3, Chfr, Mpg, Mospd1, C8b,
Acot11, Abhd2, Chrna2, Fig4, Rbm22, Fhit, Apc, Cnot8, Pick1, Slc39a8, Zscan26, Tmx1, Kansl3, BC024386, Topors, Zfp51, Agfg1, 8430429K09Rik, Arhgap35, Bcs1l, Fkbp3, Tal1, 2410004B18Rik, Pan2, Gtpbp8,
Patz1, Snrpe, Hmox1, Agxt2, Pelp1, Gm2518, Zfp335, Eapp, Zbtb42, Tlr2, Cops3, Madd, Rpf2, Rab4b, Nrbp1, Cdc123, Mcm8, Lman1, Usp38, Snx17, Spin4, Esr1, Fbxo7, Sar1b, Cklf,
Psmg3, Gm38431, Mrps35, Polm, Wdr24, Arcn1, Nipsnap3b, Xrcc5, 1810012K16Rik, Ndufs1, Plod3, Mrps22, Nopchap1, Qpctl, Mirt1, Urgcp, Cyp4b1, Tmbim4, Slc35b2, Miso1, Whamm, Zfp113, Cnst, Il1r1, Txndc15,
Aldh16a1, Fen1, Batf2, Lcp2, Rap2c, Ctdsp2, Vac14, Rabep2, Amn1, Suds3, Tomm22, Slc9a1, Rhbdd1, Daam2, Fam3a, Pik3c3, Aggf1, Fsbp, Ovca2, Cdkn1b, 2610306M01Rik, Pld1, Bloc1s4, Psmf1, Treml2,
Bnip3l, Ddx46, Mrpl3, Mup21, Mcm3, Mrpl13, Kctd21, Ahr, Golph3, Alkbh5, Abhd11os, Zfp770, Surf2, Aimp1, Arhgef18, Kpna3, Cyp3a13, Copg2, Haus3, Atp5f1e, Snai2, Cep76, Apon, Trip13, Hnrnpdl,
Mblac1, Trim44, Mrps17, Fis1, Crtc1, Zfp748, Tmem204, Zfp558, Xpo5, Mark3, Cox17, Clec2h, Commd7, Cbr4, Tesk1, Cpn2, Snhg7, Usp10, Gnl2, Ulk2, Ly86, Haghl, Zfp882, Rmi1, Ceacam1,
Rnf141, Pmpca, A930003A15Rik, Tmem9, Commd1, Psmb8, Dnaaf8, Plag1, Apoh, Pole2, Gtf2f2, Jak3, Slc4a9, Zfp90, Cyba, Ppil3, Meis1, Sptb, Toe1, Bbox1, Wac, Pnp2, Gmppb, F11r, Parp1,
Dnajc10, Trappc8, Man1a2, Rheb, Ccdc24, Mtbp, Etaa1, Snhg18, Lman2, Pdia6, Rgp1, Il18bp, Mrps18c, 2310010J17Rik, Bche, Maob, Optn, Nrp, Dffb, Tec, Gabarap, Zfp389, Tpk1, D330023K18Rik, Mir21a, Plcb2,
Tnrc6c, Zfp691, Coq5, Ino80dos, Irf2bpl, Msh2, Bahd1, Acot2, Zfp871, Micu1, Stub1, Cfhr4, A430033K04Rik, Magi3, Cul5, Zfyve16, Eif3f, Ndc1, Spcs1, Mkrn1, Ddx21, Pla2g12b, Csgalnact2, Commd10, Rwdd2b,
Rps27a, Dffa, Lsm5, Hmg20a, Nup50, Gdi1, Hpgd, Cep41, Lgals1, Rsrp1, Ythdc1, Ssu72, Tmem50a, Saal1, Pigp, 1700096K18Rik, Cyc1, Ormdl2, Sppl2a, Mlh3, Prxl2a, Rwdd3, Snrpb2, Zfp668, Dhx38,
Arfip1, Tmem53, Srpk1, Arl2, Pecam1, Ndufs7, Gm16845, Slc25a48, Pacc1, Mettl16, Tprkb, Myo5b, Lrpprc, Nadsyn1, 2010106C02Rik, Icam2, Ndufb10, Dnajc11, Peg13, Steap4, Mme, Lyst, Ift70b, F12, Hsd17b8,
Rpp21, Dync1li1, Rps27rt, Rnf6, Thada, BC002163, Mtmr9, Senp5, Top3a, Dctpp1, Agbl3, Ntmt1, Hccs, Stard13, Glcci1, Uroc1, AA388235, Elp1, 3110001I22RIK, Cyb5d2, 0610040B10Rik, Mmab, Tyw3, Ss18, Rsad1,
Ube2z, Hgh1, Clpb, Acads, Acbd6, Ugt3a1, Slc7a7, Nelfa, C330013E15Rik, Tomm34, Ppp1r12a, Paf1, B230208H11Rik, 9230114K14Rik, Cttn, Btbd2, Zbed5-ps, Cdc16, Ehbp1, Tubgcp5, Ppp1r3e, Rftn2, Ptgr1, Rps6kb2, Atp11c,
Serpinb9, Cytip, Impdh2, Nfxl1, Adi1, Hjurp, Tgfbr1, Snora2b, Lin28b, 2810002D19Rik, Cd9, Pkhd1, Mppe1, Zfp354a, Sars2, Zdhhc20, Pde12, Idi1, Zcchc17, Hps1, Arv1, Dot1l, Smim20, Dhx9, Rexo1,
Platr22, BC005624, Eme1, Mrfap1, Rabepk, Tap1, Pura, Rps6kb1, Rab11a, Zswim5, Zup1, Zfp146, Map3k2, Tmem71, Snapc1, Etv1, Cpne1, F8a, Minpp1, Mad2l1bp, Lcmt2, Gm10549, Mbd4, Rbfa, Arid3a,
Aldh2, Degs1, Zfp133-ps, Snrnp48, Ndufa7, Rab1b, Ube2d-ps, Dhcr7, Rps27, Tyw5, 4930579K19Rik, Chm, Cyb5b, Dctn1, Ccdc18, Cnbd2, Smg7, Nop58, Mir5132, Zfp472, Tlr4, Nsun2, Alg9, Armc10, Scamp2,
Gosr1, Ndufa10, H2az2, Mtpap, Trim27, Maff, Syap1, Crp, Kmt2c, Fam174c, Shld1, Tab1, Slc25a21, Manea, Lyrm2, Adck1, Prcc, Eif4enif1, Prag1, AI847159, Umps, Pdlim7, Snx21, Slc7a6, Ilf2,
Pals1, Ndufb2, Ttpal, Zfp54, Tmbim1, Mylk3, Rnf111, Zfp408, Vrk2, Hmgcl, Wsb1, Ift70a1, Pttg1ip, Wnk1, Zfp750, Snrpb, Ssh1, E2f5, Glmp, Psd4, Yju2, Snord58b, Hnrnpk, Sfpq, Mertk,
Zdhhc1, Naca, L3hypdh, Sumf2, Tfpt, Extl3, Atf7, Hmga2, Ascc2, Amt, Ap3d1, Cchcr1, Tacc3, Rps26, Cage1
